Genes that induce cellular senescence
Homo sapiens, CellAge

Genes (370):
- PPP2R1A: oncogene-induced senescence; PMID 30021885
- ETV6: PMID 30088951
- BNIP3L: oncogene-induced senescence; PMID 18267069
- GKN1: replicative senescence; PMID 25344918
- CCL2: PMID 26573462
- ASF1A: oncogene-induced senescence; PMID 15621527
- CLCA2: stress-induced senescence; PMID 22431922
- SRSF1: oncogene-induced senescence; PMID 23478443
- KLF4: oncogene-induced senescence; PMID 27531889
- SERPINE1: replicative senescence; PMID 16862142
- PI4KB: oncogene-induced senescence; PMID 29420297
- DDB2: oncogene-induced senescence; PMID 20351176
- ABI3BP (ABI family member 3 binding protein): PMID 18559958
- HMGA2: oncogene-induced senescence; PMID 16901784
- RELB: stress-induced senescence; PMID 21552325
- FOXA1: PMID 27349269
- ARID1A: oncogene-induced senescence; PMID 28942143
- OTX2: oncogene-induced senescence; PMID 21047732
- GATA4: stress-induced senescence; PMID 26404840
- CCN6: PMID 26611489
- ALOX15B: PMID 17164141
- UBTD1: stress-induced senescence; PMID 25382750
- IGFBP7 (insulin like growth factor binding protein 7): oncogene-induced senescence; PMID 22392074
- FGFR1: stress-induced senescence; PMID 26250908
- MORC3: PMID 17332504
- OGT: oncogene-induced senescence; PMID 27217568
- BCLAF1: stress-induced senescence; PMID 26794446
- TGFB1I1: PMID 9032249
- BCL2: oncogene-induced senescence; PMID 12670482
- SREBF1: stress-induced senescence; PMID 20615871
- STAT6: PMID 23935100
- RAF1 (Raf-1 proto-oncogene, serine/threonine kinase): oncogene-induced senescence; PMID 9765202
- NCAPH2: oncogene-induced senescence; PMID 26017022
- NOLC1: PMID 28493459
- LAYN: PMID 21740549
- ARF1: oncogene-induced senescence; PMID 29420297
- ULK3: PMID 19279323
- BTG2: replicative senescence; PMID 20569234
- ETS2: oncogene-induced senescence; PMID 11234019
- PIK3R5: PMID 26583757
- ING2: replicative senescence; PMID 16024799
- SYK: PMID 19293188
- EP300: oncogene-induced senescence; PMID 30773298
- ITSN2: stress-induced senescence; PMID 23472054
- GNG11 (G protein subunit gamma 11): stress-induced senescence; PMID 17092487
- GDF15 (growth differentiation factor 15): stress-induced senescence; PMID 26909594
- HTRA1 (HtrA serine peptidase 1): stress-induced senescence; PMID 23623979
- SOCS1: oncogene-induced senescence; PMID 20005840
- PMVK: PMID 26583757
- PDIK1L: PMID 26583757
- CDKN2A: oncogene-induced senescence; PMID 9607312
- DYRK1A (dual specificity tyrosine phosphorylation regulated kinase 1A): oncogene-induced senescence; PMID 21498570
- TGFBI: replicative senescence; PMID 22695319
- VENTX: PMID 21325273
- ENTPD7: oncogene-induced senescence; PMID 27737960
- EHF: PMID 17627613
- CAV1: PMID 15263006
- TIGAR: stress-induced senescence; PMID 19710698
- KAT5: oncogene-induced senescence; PMID 23685072
- RBL2: replicative senescence; PMID 19648966
- ATRX: stress-induced senescence; PMID 28855512
- PRODH: PMID 27545311
- SPI1: oncogene-induced senescence; PMID 28912174
- E2F1 (E2F transcription factor 1): PMID 10594030
- EGLN1: replicative senescence; PMID 16161047
- IFNG: PMID 19071156
- MAP2K7: PMID 26583757
- GADD45G: replicative senescence; PMID 23897841
- NOTCH1: oncogene-induced senescence; PMID 24931169
- SELENBP1: stress-induced senescence; PMID 20332323
- RASSF1: oncogene-induced senescence; PMID 19223555
- ADCK5: PMID 26583757
- NDRG1: PMID 24302615
- PEA15: oncogene-induced senescence; PMID 18267069
- AHR: stress-induced senescence; PMID 15111621
- GRK6: PMID 26583757
- SALL1: oncogene-induced senescence; PMID 29625565
- CAVIN1 (caveolae associated protein 1): PMID 21445100
- DAO: stress-induced senescence; PMID 27545311
- IRF7: PMID 18505922
- CDK18: PMID 26583757
- PNPT1 (polyribonucleotide nucleotidyltransferase 1): replicative senescence; PMID 12721301
- FBXO22: stress-induced senescence; PMID 26868148
- DPP4: oncogene-induced senescence; PMID 29481642
- ATR: oncogene-induced senescence; PMID 18245444
- ITPKB: PMID 26583757
- BRAF: oncogene-induced senescence; PMID 16079850
- RPS14: oncogene-induced senescence; PMID 29941930
- NOX4: oncogene-induced senescence; PMID 23216904
- FBXO31: PMID 16357137
- HK3: PMID 26583757
- ARID1B: oncogene-induced senescence; PMID 27737960
- SP1: PMID 17225865
- CHEK2: PMID 16024600
- GRIK2: replicative senescence; PMID 30587499
- MATK: PMID 26583757
- MAP2K6: PMID 12208764
- ZCCHC10: replicative senescence; PMID 31404068
- TOP1 (DNA topoisomerase I): oncogene-induced senescence; PMID 19435923
- TOM1: PMID 15265694
- LATS2: replicative senescence; PMID 30755404
- ORAI1: PMID 26257076
- MXD4: replicative senescence; PMID 12761891
- SPARC (secreted protein acidic and cysteine rich): stress-induced senescence; PMID 20164124
- MINK1: oncogene-induced senescence; PMID 16337592
- ERVW-1: oncogene-induced senescence; PMID 24186980
- TMEM9B: PMID 21740549
- ATRAID: PMID 26934949
- ITGB3: stress-induced senescence; PMID 28273461
- ACKR1: stress-induced senescence; PMID 17955335
- NOX1: PMID 29042481
- SUMO3: PMID 17012228
- MAPKAPK5: oncogene-induced senescence; PMID 17254968
- HOPX: oncogene-induced senescence; PMID 25345926
- BLK (BLK proto-oncogene, Src family tyrosine kinase): PMID 26583757
- MVK: PMID 26583757
- ERRFI1: PMID 24815188
- SUMO2: PMID 17012228
- PML: oncogene-induced senescence; PMID 10910364
- SMAD5: oncogene-induced senescence; PMID 21050181
- ARRB1: PMID 31204931
- XAF1: stress-induced senescence; PMID 26802028
- RPTOR (regulatory associated protein of MTOR complex 1): PMID 28888905
- PDCD10: oncogene-induced senescence; PMID 25655101
- HSPA9: stress-induced senescence; PMID 17306926
- NFKBIA: stress-induced senescence; PMID 21552325
- SLC31A2: oncogene-induced senescence; PMID 27737960
- STK4: PMID 26611489
- DUSP1: oncogene-induced senescence; PMID 30536303
- PLA2R1: stress-induced senescence; PMID 19197340
- NLRX1 (NLR family member X1): PMID 29482578
- HDAC1: PMID 21420382
- CEACAM1: stress-induced senescence; PMID 23552604
- PDGFB: oncogene-induced senescence; PMID 23934686
- GJA1: PMID 30518918
- CEBPB: stress-induced senescence; PMID 25772238
- SMARCB1: PMID 14604992
- PRKCH: stress-induced senescence; PMID 25412309
- SOX2: PMID 23451179
- POU5F1: oncogene-induced senescence; PMID 22746537
- TP53: oncogene-induced senescence; PMID 9275177
- PEBP1: stress-induced senescence; PMID 23814485
- KEAP1: stress-induced senescence; PMID 31491600
- TLR2: oncogene-induced senescence; PMID 31183403
- HEPACAM: PMID 18845560
- HMGA1: oncogene-induced senescence; PMID 16901784
- ATF6: oncogene-induced senescence; PMID 30260700
- ARPC1B: PMID 21628992
- RARB: oncogene-induced senescence; PMID 7737367
- RPS6KB1: PMID 21544240
- PITX1: replicative senescence; PMID 31404068
- ARID4B (AT-rich interaction domain 4B): oncogene-induced senescence; PMID 16479010
- RASSF5: oncogene-induced senescence; PMID 25778922
- SMAD3: stress-induced senescence; PMID 27892764
- TBPL1: stress-induced senescence; PMID 28082682
- NADK: PMID 26583757
- CARF: stress-induced senescence; PMID 19001376
- FGFR3: oncogene-induced senescence; PMID 23902722
- ENG: PMID 27067789
- TP63: oncogene-induced senescence; PMID 19898465
- NRAS: oncogene-induced senescence; PMID 16964246
- GNMT: PMID 22160218
- IRF1: oncogene-induced senescence; PMID 18267069
- FOXO1: PMID 30088951
- PIM1: oncogene-induced senescence; PMID 25040935
- BIN1: oncogene-induced senescence; PMID 18267069
- ERBB2: oncogene-induced senescence; PMID 15705882
- CDK5: PMID 15024070
- IL1R1: oncogene-induced senescence; PMID 18267069
- STAT3 (signal transducer and activator of transcription 3): oncogene-induced senescence; PMID 22374671
- CD34: PMID 25879198
- RBPJ: oncogene-induced senescence; PMID 24931169
- FASTK: PMID 26583757
- YPEL3: stress-induced senescence; PMID 21671470
- PHB1: PMID 16705168
- RTN4: PMID 30480803
- JUNB: PMID 18628455
- CDKN1B: PMID 9512419
- CDC6: stress-induced senescence; PMID 30158672
- PPP2R5A: oncogene-induced senescence; PMID 21822300
- MME (membrane metalloendopeptidase): stress-induced senescence; PMID 30671946
- STAT1: PMID 22217266
- TP53BP2: oncogene-induced senescence; PMID 23248303
- IFI16 (interferon gamma inducible protein 16): replicative senescence; PMID 12894224
- ATXN10: PMID 21740549
- HIPK2: oncogene-induced senescence; PMID 25778922
- MAP3K6: PMID 26583757
- MST1: oncogene-induced senescence; PMID 24334454
- FOXP3: oncogene-induced senescence; PMID 27238838
- POU3F1: stress-induced senescence; PMID 31212703
- EWSR1: PMID 21030557
- SPOP: oncogene-induced senescence; PMID 26527005
- SIAH1: replicative senescence; PMID 21057505
- PIN1 (peptidylprolyl cis/trans isomerase, NIMA-interacting 1): replicative senescence; PMID 28986099
- IL6: stress-induced senescence; PMID 18555778
- CASP2 (caspase 2): oncogene-induced senescence; PMID 25114039
- PROX1: replicative senescence; PMID 23291986
- PTGS2: stress-induced senescence; PMID 28803844
- DHCR24: oncogene-induced senescence; PMID 15577914
- RELA (RELA proto-oncogene, NF-kB subunit): stress-induced senescence; PMID 21552325
- ZFP36: PMID 20157568
- SFRP1 (secreted frizzled related protein 1): stress-induced senescence; PMID 22927647
- RAP1GAP: oncogene-induced senescence; PMID 18267069
- MAST1: PMID 26583757
- RNASEL: replicative senescence; PMID 17130839
- CCN2: oncogene-induced senescence; PMID 22684333
- PBRM1: replicative senescence; PMID 26992241
- LIMK1: PMID 26583757
- STK32C: PMID 26583757
- BMPR2: replicative senescence; PMID 27696331
- TLR10 (toll like receptor 10): oncogene-induced senescence; PMID 31183403
- BRD7: replicative senescence; PMID 20660729
- PEX19: stress-induced senescence; PMID 17389721
- NF2 (NF2, moesin-ezrin-radixin like (MERLIN) tumor suppressor): oncogene-induced senescence; PMID 18267069
- NINJ1: PMID 15464245
- CXCR2: oncogene-induced senescence; PMID 18555777
- ARG2: PMID 22928666
- TP53INP1: stress-induced senescence; PMID 21093163
- MAP3K5: stress-induced senescence; PMID 16731828
- ABCB1: stress-induced senescence; PMID 10825123
- SLC13A3 (solute carrier family 13 member 3): stress-induced senescence; PMID 25384549
- SSX2: oncogene-induced senescence; PMID 25363656
- CKB: PMID 26583757
- MAP3K14 (mitogen-activated protein kinase kinase kinase 14): stress-induced senescence; PMID 22740410
- SPIN1: PMID 18201843
- MOB3A: PMID 26583757
- CDKN1C: PMID 22705236
- RUNX1: PMID 19448675
- NEK4: stress-induced senescence; PMID 22851694
- WNT16: replicative senescence; PMID 19951988
- NUAK1: PMID 19927127
- PINX1: replicative senescence; PMID 24839934
- TRIM28: oncogene-induced senescence; PMID 25160591
- CHEK1: stress-induced senescence; PMID 20716119
- MT1G: stress-induced senescence; PMID 20705054
- TP53BP1: PMID 27371829
- MAD1L1: stress-induced senescence; PMID 19766114
- SERPINB2: PMID 28794016
- IL1A (interleukin 1 alpha): PMID 2218499
- MEN1: oncogene-induced senescence; PMID 18267069
- LPAR1: PMID 27641212
- KCNA1 (potassium voltage-gated channel subfamily A member 1): oncogene-induced senescence; PMID 23774215
- SLC5A2: stress-induced senescence; PMID 24996978
- PTTG1 (PTTG1 regulator of sister chromatid separation, securin): PMID 20452981
- MAVS: PMID 28471483
- IGFBP1: PMID 22392074
- CTNNB1: PMID 24130040
- EID3: stress-induced senescence; PMID 30114644
- ROMO1: replicative senescence; PMID 18836179
- ATG10: PMID 23451179
- NDST2 (N-deacetylase and N-sulfotransferase 2): oncogene-induced senescence; PMID 27737960
- TAGLN: stress-induced senescence; PMID 20705054
- RBM38: PMID 30176896
- PRKCD: replicative senescence; PMID 19279193
- MAPK12: PMID 26583757
- SOD2: PMID 12592389
- NQO1: oncogene-induced senescence; PMID 26078718
- EIF2AK2: stress-induced senescence; PMID 29906232
- PAK4 (p21 (RAC1) activated kinase 4): PMID 26583757
- PPARG: replicative senescence; PMID 18544633
- STK40: PMID 26583757
- MAP2K2 (mitogen-activated protein kinase kinase 2): oncogene-induced senescence; PMID 9765203
- ITPR2: oncogene-induced senescence; PMID 24797322
- PRKD1: oncogene-induced senescence; PMID 24828530
- DLC1: oncogene-induced senescence; PMID 23853104
- STAG2 (STAG2 cohesin complex component): replicative senescence; PMID 28819029
- AAK1: PMID 26583757
- SOX1: oncogene-induced senescence; PMID 22767186
- ING5: PMID 28915612
- CAPNS1 (calpain small subunit 1): stress-induced senescence; PMID 20107320
- WIF1: PMID 24853424
- SMURF2 (SMAD specific E3 ubiquitin protein ligase 2): replicative senescence; PMID 15574587
- ITPK1: PMID 26583757
- MAPK14: stress-induced senescence; PMID 12581156
- IKBKG: stress-induced senescence; PMID 22740410
- MARCKS: PMID 22619307
- AR: PMID 24244503
- MAPK1: oncogene-induced senescence; PMID 23599344
- EGR2: PMID 33547862
- TOP3A (DNA topoisomerase III alpha): replicative senescence; PMID 24526736
- METTL14: stress-induced senescence; PMID 28247949
- CDKN1A: oncogene-induced senescence; PMID 9242615
- MAP3K7: PMID 26583757
- SORBS2: PMID 24165198
- CREG1: oncogene-induced senescence; PMID 21263217
- IGFBP5: replicative senescence; PMID 17804819
- CDKN2B: replicative senescence; PMID 10939591
- NOTCH3: stress-induced senescence; PMID 23610446
- MNX1: oncogene-induced senescence; PMID 30093397
- MCRS1: PMID 22563078
- IRF3: PMID 16513254
- KDM6B: PMID 25652587
- BCL2L2: oncogene-induced senescence; PMID 30318121
- E2F7: oncogene-induced senescence; PMID 22802529
- MAP2K1: PMID 14701721
- MCU: oncogene-induced senescence; PMID 24797322
- ITGB4: PMID 17964297
- ITPR3: oncogene-induced senescence; PMID 24797322
- CYBB: PMID 21841319
- TLR3: PMID 24165198
- CCND1: PMID 7698220
- HIRA: oncogene-induced senescence; PMID 15621527
- PGR: stress-induced senescence; PMID 23574718
- KNDC1: PMID 29568929
- CDKN2AIP: stress-induced senescence; PMID 19001376
- CDK5R1: oncogene-induced senescence; PMID 20181942
- WNT5A: oncogene-induced senescence; PMID 21816908
- USP28: PMID 27371829
- PURB: stress-induced senescence; PMID 24379680
- AXL: PMID 26583757
- IRF5: PMID 18505922
- MOS: oncogene-induced senescence; PMID 17136093
- CHD5: oncogene-induced senescence; PMID 23168260
- MDP1: PMID 31218958
- RRP8: stress-induced senescence; PMID 26505814
- SMAD1: oncogene-induced senescence; PMID 21050181
- JAK2: PMID 24681574
- SOX5: oncogene-induced senescence; PMID 19219070
- FOXO4: oncogene-induced senescence; PMID 20959475
- STAT5A: oncogene-induced senescence; PMID 17913706
- HBP1: oncogene-induced senescence; PMID 16966377
- BMP4: stress-induced senescence; PMID 19269967
- FBXO4: PMID 29142209
- NRSN2: PMID 26055238
- CXCL1: oncogene-induced senescence; PMID 17060621
- SIN3B: PMID 19654306
- TNFSF15: replicative senescence; PMID 20675618
- MEOX1: PMID 22206000
- TXNIP: oncogene-induced senescence; PMID 20656682
- STAT5B (signal transducer and activator of transcription 5B): PMID 20536843
- IGFBP3: stress-induced senescence; PMID 18329388
- RB1: stress-induced senescence; PMID 24231354
- TYK2: PMID 26583757
- RBP1: oncogene-induced senescence; PMID 16479010
- CHUK: stress-induced senescence; PMID 22740410
- RPL11: stress-induced senescence; PMID 20221446
- HNRNPC: stress-induced senescence; PMID 24379680
- GEMIN2: replicative senescence; PMID 16461895
- DHRS2: PMID 29632240
- PCGF2: PMID 17151361
- PDPK1 (3-phosphoinositide dependent protein kinase 1): PMID 26583757
- RBL1: stress-induced senescence; PMID 18418057
- ASXL2: PMID 26416890
- ING1: PMID 18691180
- MVP: stress-induced senescence; PMID 24997994
- BTG1: PMID 27447746
- ESRRB (estrogen related receptor beta): stress-induced senescence; PMID 25496115
- VCAN: stress-induced senescence; PMID 30622695
- PDZD2: PMID 18639375
- ITPR1: oncogene-induced senescence; PMID 24797322
- ABI3: oncogene-induced senescence; PMID 21223585
- FANCD2: stress-induced senescence; PMID 21995812
- GRK4 (G protein-coupled receptor kinase 4): PMID 28912086
- BHLHE40 (basic helix-loop-helix family member e40): stress-induced senescence; PMID 22844531
- AGT: stress-induced senescence; PMID 16908765
- EEF1E1: PMID 25465621
- ETS1: oncogene-induced senescence; PMID 11234019
- DMTF1: oncogene-induced senescence; PMID 18267069
- HRAS (HRas proto-oncogene, GTPase): oncogene-induced senescence; PMID 9054499
- BAP1: PMID 26416890
- XPO1 (exportin 1): PMID 31305018
- AKT1: oncogene-induced senescence; PMID 17045205
- PAK2: oncogene-induced senescence; PMID 31209047
- CD82: PMID 23873025
- SFN (stratifin): oncogene-induced senescence; PMID 19642975
- LY6D: PMID 27545311
- PLA2G2A: replicative senescence; PMID 19197340
- CPEB1: replicative senescence; PMID 19141477
- SIK1: PMID 26583757
- FASN: oncogene-induced senescence; PMID 30962418
